Organism: Drosophila melanogaster
Source: FlyBase phenotype annotations (phenotypic class, or the anatomical structure affected)

Genes whose perturbation gives this phenotype (2):
- prel (preli-like): prel<1> (third instar larval stage) PMID:28209644
- path (pathetic): path<dg50> PMID:26063572

Phenotype: abdominal dorsal multidendritic neuron ddaA
Larval ddaA neuron with its soma in an abdominal segment. It does not persist into the adult stage (Shimono et al., 2009).
Identifier: FBbt:00002386
Parent terms: is a larval dorsal multidendritic neuron ddaA; is a abdominal dorsal multidendritic neuron
